Organism: Homo sapiens
Source: ChEA3 tissue library, innate immunity
Content: genes co-expressed with the factor in samples of this tissue

Co-expressed genes (300):
GFI1, GOLGA8N, GOLGA8R, RAB44, HOXA10, CTSG, RP11-578F21.10, HOXA13, RP11-382B18.5, CLEC2A, HOXC5, AC055876.1, RP11-555K2.2, BOD1L2, GOLGA8M, ERLIN1, HOXC10, GLO1, RP11-12A20.6, HOXA9, ADGRA2, HOXC4, H3C2, HOXA11, H3C3,
RP11-578F21.13, BMI1, H2BC13, UROC1, MCIDAS, LYST, CLEC2B, PDCD6IPP2, IRX3, CAB39L, GOLGA8J, KRT18P60, PDK1, ANKRD27, H2BC17, H2AC13, COX8C, AC159540.14, FDFT1, PDYN, RNF220, ARHGAP11A, HOXA3, PPARGC1A, SOHLH2,
NDUFB4P6, MRPL42P6, AZU1, CLTCL1, UHRF2P1, CTD-2566J3.2, H3C10, CYP11B1, NUCB2, ARMH1, PRB4, RP11-162G10.1, H2AC11, LL0XNC01-73E8.1, CEP152, PRTG, STAR, ZNF318, ANKRD28, SRPK1, H2BC7, AFF2, CCDC15, H2BC11, S100P,
NXF3, FANCB, RP11-134N8.2, TGM5, CCDC136, NEIL3, ANKRD36C, H3C15, H3C14, AK2, HOXC6, CCDC144A, AL590762.10, DLX1, SETDB2, ANKRD30BL, MKRN5P, TMEM247, MYCBP2, ACP4, SLC25A12, ANAPC1, XK, VPS13A, INSR,
MSRB3, RPL4, MAP7D3, DHCR7, ESYT2, LAMP5, TPX2, H2BC5, KIZ, ZNHIT1P1, MEIS1, EIF3E, RP11-815J4.6, METAP1D, CTD-2010I16.1, H3C7, PRB2, RPL23AP17, E2F8, COMMD3, GOLGA8Q, SNRPGP14, GALK2, H2AC17, CCDC144BP,
STK35, SLC26A9, HPS4, SMC4, RP3-431A14.4, PAQR6, MSH5, SLC43A1, H4C11, MAPK12, VCX3A, QTGAL, KNL1, ALDH18A1, RAB37, ACKR5, RP11-534P19.1, ATP8B3, CUL7, OR52B4, CTB-52I2.4, SCML2, BUB1, PDS5A, H2AC21,
CEP192, SRSF11, SNHG32, CAD, TPP2, UBR2, SMAD3, SUGP2, KNTC1, NSMAF, BAHCC1, FANCI, RP11-632K20.7, CDCA7L, TMC3, H2AC4, RP11-578F21.6, SCMH1, FBXO9, MCM8, ANKRD36, KCNJ13, HOXA6, SPAG6, CENPF,
DENND3, H2BC4, NKTR, UCK2, RNF24, RP11-568G11.4, CTD-2540L5.9, XPO5, DIAPH2, PRKDC, H4C2, RP11-332E19.1, AC004381.6, GTSF1, SNRPEP9, ATL2, KIF28P, RLIM, CREB3L2, EDEM3, NT5DC3, SLC15A2, ICE2, HERC2P9, CUL9,
CST7, EIF2S3, RBM26, TIGD1, H2AC12, RP11-75A9.3, CCDC14, RUMY3, PRB3, TUBGCP3, ATAD2, ATP8B4, UNC79, TICRR, SLC17A9, AC104058.1, RPS18, MYSM1, THOC2, CICP4, RPL17, TSC22D3, TNPO3, TMEM97, RPL14,
ZC3H11A, EPRS1, TAX1BP1, PXK, HERC2P10, BNIP3P42, PRC1, ZNF518A, POLQ, ACSS1, OLA1, CCNB1IP1, RP11-1023L17.2, YARS1, IRF2BP2, BLM, PDP2, ELANE, DTWD1, ARHGAP8, CTC-432M15.3, RUMY2, RNF39, STIL, CENPH,
CKAP2, FLI1, IREB2, NUP210, TAF1, ARHGAP11B, ARIH1, C21orf58, GART, MKI67, SLFN13, ASXL1, ZBED6, AL590762.11, H2BC14, SHPRH, RPS12P31, MID1IP1, LINC03040, MIS18A, FAM27E3, RPS8, USP32P1, CCDC66, NTNG2,
RP11-312P21.2, ZKSCAN8, RAB27B, PRR11, PIWIL4, NNT, PARPBP, ANLN, MPHOSPH9, PHF3, RPL7, LRPPRC, RBL1, RUSF1, KIF14, RPS4X, HAT1, DKC1, CCDC18, UCHL5, URB1, RFX7, NCAPG2, TRPM7, SORD

Transcription factor: MYB (MYB proto-oncogene, transcription factor)
